Organism: Danio rerio
Source: FishEnrichr library GO Biological Process GeneRIF
Set type: genes linked to the term through PubMed papers that mention both

Genes (10):
- mdka (midkine a)
- pik3r4 (phosphoinositide-3-kinase, regulatory subunit 4)
- pkd2 (polycystic kidney disease 2)
- rnf121 (ring finger protein 121)
- ticam1 (TIR domain containing adaptor molecule 1)
- rspo1 (R-spondin 1)
- rab6a (RAB6A, member RAS oncogene family)
- dync1h1 (dynein, cytoplasmic 1, heavy chain 1)
- prkci (protein kinase C, iota)
- 100034754

Set: Golgi localization (GO:0051645)
